TLX1 (T cell leukemia homeobox 1)
Homo sapiens, ChEA3 tissue library, endocrine glands

Content: genes co-expressed with the factor in samples of this tissue

Co-expressed genes (300):
SPAG6, RP11-40A7.2, AKR1C3, RP11-432I13.5, BHLHE22, TLX2, TNFRSF21, TMEM72, NLGN4X, RASGRF2, SELL, GDA, PLP1, FGF19, CACNG4, PIK3C2G, DCAF12L2, ELOVL2, RP11-627D16.2, MT-ATP8, SPOCK3, SIX2, PCDHA14, NPY4R2, MPP2,
PPY, EPGN, KL, SPATA17, ENPEP, FUCA2, OTOP3, MELTF, PLA1A, SLC17A5, GCG, SGK1, PTCHD3, SGPP2, KCNJ4, LGMN, ENTREP2, F7, AC004381.6, UCN3, DPP4, GIGYF2, HCAR1, COL26A1, ANKRD34B,
NUCB2, MYO1D, BAMBI, GOLGA8T, RET, SEPTIN7P3, EPHA7, CD109, STK38L, PLAT, RP11-459D22.1, ALOX12B, PNMA6B, DUX4L27, TINF2, FAM107B, VN1R107P, UGDH, ADAM23, CHRNA4, C9orf57, PYGO1, FMN2, H1-0, OSGIN2,
ANXA7, TPSP2, RP11-407N17.3, ENHO, C10orf71, PPM1H, NEO1, CCDC86, B4GALNT4, SLC7A4, ACVR1B, PCDHAC1, GCNT1, MSX2, CASR, TMEM229A, RNF180, DNAH11, ABCB10P4, GATA3, SLC9A2, XXBAC-BPG248L24.10, FAM110A, EPN3, GJA3,
CLIP1, NPFFR2, ANKRD20A10P, EIF2AK1, PEX5L, PLA2G4A, CRACD, ZBTB45P2, FRMPD4, ACSL3, HIRAP1, MYO5A, ENPP7P5, CDYL2, PRPS2, GJA1, EMX1, PKP3, SLC27A2, SLC9D1, TM4SF5, RTN1, NPM2, CLTRN, GLYATL1,
RCAN2, RNF217, ANKRD30BP3, TSPAN33, GREM2, LYZL1, RAB6D, BX842568.2, PVALB, RP11-536P16.5, CAPG, PGM5P4, RP11-58C22.1, PAX1, ATP7B, RP11-19N8.3, CYP7B1, TUBBP5, RP13-395E19.2, PPP1R26, RP11-761B3.1, GUCY1B1, PGCKA1, EFNB3, TBCEL,
RP11-435F17.3, ABLIM3, ZBBX, C2orf72, PCDHAC2, GUCY1A1, GPR160, SLC7A8, ACSS3, MT-CYB, SMCO3, SMKR1, SCAMP5, SPAM1, KRTAP5-1, METTL24, PPM1L, BX842568.4, HABP4, ATP5PBP5, KCND2, EFS, PLEKHF1, CCDC89, PGLYRP3,
CHD3, GUCA2A, RP11-460N20.4, SEPTIN14P2, SLC39A2, RTKN, TRBV26OR9-2, AC104057.1, TDRKH, GPR162, DSC2, BUB1B-PAK6, RP11-1134I14.4, MSS51, SEPTIN3, EPSTI1, PRPH2, DMRT3, FOXL2, NPY4R, SPPL2A, GPRIN2, PCDHB7, TOPAZ1, FAM47C,
SOCS2P2, PCDHGB2, ACE, HCAR3, PHC1P1, SIX1, EPOP, RAPGEF5, CADM4, PLPPR3, LRRFIP1, CACNG6, VMO1, SIRPAP1, RP11-490D19.8, STBD1, DMTN, LAMA3, NEXMIF, PLCL1, NCKIPSD, NXPE2, MGAT4A, RETREG1, DENND1C,
CD2AP, OR2C1, NRG2, GNAL, NEDD9, B4GALNT3, BX842568.1, TATDN2P3, PTN, CSRP1, MCIDAS, SEPTIN5, TNFSF10, FBP1, SRGAP2, SLC38A1, MBOAT2, SCRN1, IPMK, RP11-83M16.4, PKN1, PRLR, MADD, FAM171A1, TOM1L1,
OTUD1, ERICH5, RP11-432I13.6, ST14, DCTN1, IRX3, OLIG1, ARHGAP44, RP11-101P17.15, NPY6RP, ILDR1, SCD, ANO5, RP11-255M6.1, TMEM127, ASIC1, ERMP1, PCDHA10, LRP10, DDO, PDGFC, SETD7, ABCG4, DPY19L2P5, SPR,
KRTAP5-2, LRFN5, HMGXB3, LRRC9, CTAGE3P, ASB12, MKRN2OS, KCNH2, TMTC4, ERLN, MIA2, RP11-599B13.9, RAB11FIP5, N4BP3, SV2A, AF186192.5, FAM27B, HES6, RP11-775L16.1, RP5-1187M17.10, EIF4E3, EMB, GCNT4, PMEL, FAM131B
